Pathway: Disulfiram Action Pathway
Species: Rattus norvegicus
Database: PathWhiz, Enrichment Map gene sets
Identifier: PW000431
Note: members projected from human orthologs

Genes (19):
- Dct (dopachrome tautomerase)
- Hgd (homogentisate 1, 2-dioxygenase)
- Mif (macrophage migration inhibitory factor)
- Maoa (monoamine oxidase A)
- Aldh1b1 (aldehyde dehydrogenase 1 family, member B1)
- Haao (3-hydroxyanthranilate 3,4-dioxygenase)
- Fah (fumarylacetoacetate hydrolase)
- Aldh3a1 (aldehyde dehydrogenase 3 family, member A1)
- Ddc (dopa decarboxylase)
- Aoc1 (amine oxidase, copper containing 1)
- Tyr (tyrosinase)
- Acss2 (acyl-CoA synthetase short-chain family member 2)
- Comt (catechol-O-methyltransferase)
- Acss1 (acyl-CoA synthetase short-chain family member 1)
- Got1 (glutamic-oxaloacetic transaminase 1)
- Aldh2 (aldehyde dehydrogenase 2 family member)
- Cat (catalase)
- Dbh (dopamine beta-hydroxylase)
- Cyp2e1 (cytochrome P450, family 2, subfamily e, polypeptide 1)
